# adult glial cell

Organism: Drosophila melanogaster
Source: Alliance of Genome Resources curated wild-type expression

Glial cell that is part of the adult. Subtypes generally tend to tile, minimizing contact with their glial neighbors and maximizing contact with their neuronal compartment (Kremer et al., 2017). They also do not seem to recognize particular neurons or neuropils; sometimes one glial cell has partial coverage of multiple units and multiple glial cells may tile across the same unit (Kremer et al., 2017).

Genes expressed here (29):
- LManII (Lysosomal alpha-mannosidase II): (adult stage, in situ reporter) PMID:29565247
- Uba5 (Ubiquitin-like activating enzyme 5): (adult stage, in situ reporter) PMID:38079206
- ClC-a (Chloride channel-a): (adult stage, in situ reporter) PMID:29565247
- Eaat1 (Excitatory amino acid transporter 1): (adult stage, immunohistochemistry) PMID:21359186
- Tret1-1 (Trehalose transporter 1-1): (adult stage, in situ reporter) PMID:29565247
- TyrRII (Tyramine receptor II): (adult stage, in situ reporter) PMID:25743690
- rols (rolling pebbles): (adult stage, in situ reporter) PMID:29565247
- me31B (maternal expression at 31B): (adult stage, immunohistochemistry) PMID:21267420
- e (ebony): (adult stage, immunohistochemistry) PMID:17678856
- bdl (borderless): (adult stage, in situ reporter) PMID:29565247
- Zasp52 (Z band alternatively spliced PDZ-motif protein 52): (adult stage, in situ reporter) PMID:29565247
- CG10702 (uncharacterized protein): (adult stage, in situ reporter) PMID:29565247
- odd (odd skipped): (adult stage, immunohistochemistry) PMID:23749685; (adult stage, in situ reporter) PMID:23749685
- loco (locomotion defects): (adult stage, in situ reporter) PMID:29565247
- CG4752 (uncharacterized protein): (adult stage, in situ reporter) PMID:29565247
- repo (reversed polarity): (adult stage, in situ reporter) PMID:19091965; (adult stage, in situ reporter) PMID:25160612; 2 more
- ACOX1 (acyl-CoA oxidase 1): (adult stage, in situ reporter) PMID:32169171
- ry (rosy): (adult stage, in situ reporter) PMID:29565247
- CG5404 (uncharacterized protein): (adult stage, in situ reporter) PMID:29565247
- CG31663 (uncharacterized protein): (adult stage, in situ reporter) PMID:29565247
- CG32473 (uncharacterized protein): (adult stage, in situ reporter) PMID:29565247
- AstC-R2 (Allatostatin C receptor 2): (adult stage, in situ reporter) PMID:35176227
- Egfr (Epidermal growth factor receptor): (adult stage, in situ reporter) PMID:29565247
- Bx (Beadex): (adult stage, in situ reporter) PMID:15550987
- Gs2 (Glutamine synthetase 2): (adult stage, in situ reporter) PMID:29565247
- CG6126 (uncharacterized protein): (adult stage, in situ reporter) PMID:29565247
- ine (inebriated): (adult stage, in situ reporter) PMID:29565247
- Phyhd1 (Phytanoyl-CoA dioxygenase domain containing 1): (adult stage, in situ reporter) PMID:29565247
- betaTub97EF (beta-Tubulin at 97EF): (adult stage, in situ reporter) PMID:29565247

Further genes annotated to more specific terms (125):
- Rab2 (Rab2)
- hoe1 (hoepel1)
- Ncc69 (sodium chloride cotransporter 69)
- Indy (I'm not dead yet)
- sotv (sister of tout-velu)
- Akap200 (A kinase anchor protein 200)
- mir-263b (mir-263b stem loop)
- Fic (Fic domain-containing protein)
- gem (gemini)
- Gli (Gliotactin)
- retinin (retinin)
- hry (hairy)
- IntS11 (Integrator 11)
- Rab3 (Rab3)
- sv (shaven)
- Rab10 (Rab10)
- ITP (Ion transport peptide)
- Ilk (Integrin linked kinase)
- Balat (Beta-alanine transporter)
- GLaz (Glial Lazarillo)
- CG3036 (uncharacterized protein)
- myo (myoglianin)
- Rab35 (Rab35)
- Rab4 (Rab4)
- cindr (CIN85 and CD2AP related)
- MFS14 (Major Facilitator Superfamily Transporter 14)
- svp (seven up)
- sws (swiss cheese)
- morgue (modifier of rpr and grim, ubiquitously expressed)
- Rab7 (Rab7)
- alrm (astrocytic leucine-rich repeat molecule)
- Rab21 (Rab21)
- Psn (Presenilin)
- Dysb (Dysbindin)
- DAT (Dopamine transporter)
- Mdr65 (Multi drug resistance 65)
- for (foraging)
- rumpel (rumpel)
- vkg (viking)
- Crys (Crystallin)
- Rab23 (Rab23)
- sei (seizure)
- Rab30 (Rab30)
- CtsL1 (Cathepsin L1)
- MtnA (Metallothionein A)
- Dh31-R (Diuretic hormone 31 Receptor)
- CG8036 (uncharacterized protein)
- Itpr (Inositol 1,4,5,-trisphosphate receptor)
- apt (apontic)
- mri (mrityu)
- rst (roughest)
- dsx (doublesex)
- klg (klingon)
- wrapper (wrapper)
- SPARC (Secreted protein, acidic, cysteine-rich)
- Gga (Golgi-localized, gamma-adaptin ear containing, ARF binding protein)
- kst (karst)
- mir-bft (bereft)
- Rab6 (Rab6)
- Oatp58Dc (Organic anion transporting polypeptide 58Dc)
- dimm (dimmed)
- Cpr72Ec (Cuticular protein 72Ec)
- htl (heartless)
- w (white)
- Oda (Ornithine decarboxylase antizyme)
- dlg1 (discs large 1)
- hbs (hibris)
- lama (lamina ancestor)
- Inx2 (Innexin 2)
- RabX1 (RabX1)
- aop (anterior open)
- Rab39 (Rab39)
- RabX6 (RabX6)
- sina (seven in absentia)
- gb (genderblind)
- gl (glass)
- E(spl)m8-HLH (Enhancer of split m8, helix-loop-helix)
- spi (spitz)
- CG10444 (uncharacterized protein)
- Rab19 (Rab19)
- hth (homothorax)
- Fatp1 (Fatty acid transport protein 1)
- spin (spinster)
- Rab9 (Rab9)
- lz (lozenge)
- ImpL2 (Ecdysone-inducible gene L2)
- Ntan1 (N-terminal amidohydrolase 1)
- Vmat (Vesicular monoamine transporter)
- Rab14 (Rab14)
- mnb (minibrain)
- Rab18 (Rab18)
- sli (slit)
- Vha55 (Vacuolar H[+]-ATPase 55kD subunit)
- drpr (draper)
- SLC22A (SLC22A family member)
- moody (moody)
- Dmtn (Dementin)
- aos (argos)
- sns (sticks and stones)
- Vdup1 (Vitamin D[[3]] up-regulated protein 1)
- TBPH (TAR DNA-binding protein-43 homolog)
- Rab5 (Rab5)
- Rab11 (Rab11)
- speck (speck)
- gcm (glial cells missing)
- X11L (X11L)
- yki (yorkie)
- klu (klumpfuss)
- Rab1 (Rab1)
- ttk (tramtrack)
- primo-1 (primo-1)
- Gsc (Goosecoid)
- Rab8 (Rab8)
- rb (ruby)
- ec (echinus)
- rdhB (retinol dehydrogenase B)
- Grik (grik)
- primo-2 (primo-2)
- Bsg (Basigin)
- Tsp42Ed (Tetraspanin 42Ed)
- not (non-stop)
- nrv2 (nervana 2)
- ft (fat)
- bbg (big bang)
- B-H2 (BarH2)

Identifier: FBbt:00100497
Parent terms: is a glial cell; part of adult nervous system
Child terms with annotated genes: adult surface glial cell (29); adult PNS glial cell (40); adult CNS glial cell (92)
